# cellular response to water stimulus

Organism: Arabidopsis thaliana
Source: Gene Ontology annotations
Aspect: biological process
Evidence codes: IEP expression pattern

Any process that results in a change in state or activity of a cell (in terms of movement, secretion, enzyme production, gene expression, etc.) as a result of a stimulus reflecting the presence, absence, or concentration of water.

Genes annotated directly (1):
- DAG2 (Dof-type zinc finger DNA-binding family protein): acts upstream of or within, IEP PMID:25850831

Further genes annotated to more specific terms (44):
ABCG40, AT1G18390, AT1G22810, AT1G27880, AT1G61660, AT3G14320, AT3G28270, AT3G53600, AT4G29920, AT4G34220, AT5G05110, AT5G18320, BPM1, BPM2, BPM4, BPM5, CHIA, COR413-PM1, COR413IM1, CRB, CYS1, CYSA, CYSB, DOR, GPX3,
GSTU19, GTL1, HPR, LHCB2.1, LHCB2.2, LHCB2.3, LrgB, MGL, MTM1, OCT4, OCT5, OCT6, RECQI1, SAG21, UBC32, UBC33, UBC34, UGT74E2, UGT76C2

Identifier: GO:0071462
Parent terms: is a response to water; is a cellular response to abiotic stimulus; is a cellular response to acid chemical; is a cellular response to oxygen-containing compound
Child terms with annotated genes: cellular response to water deprivation (44)
